AKR1E2 (Homo sapiens): relations recorded in curated interaction databases

AKR1E2 interacts with PRKN (BioGRID) [PMID 35256949].